NUP188
Homo sapiens, miEAA, miRTarBase mature

microRNAs (8):
- hsa-miR-1183
- hsa-miR-20a-5p
- hsa-miR-31-5p
- hsa-miR-324-5p
- hsa-miR-4752
- hsa-miR-6833-5p
- hsa-miR-7847-3p
- hsa-miR-93-5p
